Chronic Purulent Otitis Media
Homo sapiens, Harmonizome dataset DisGeNET Gene-Disease Associations

A suppurative otitis media which is persistent and long-lasting. (Human Disease Ontology, DOID_14247)

Link: https://www.disgenet.org/browser/0/1/0/C0271454
Set type: disease
Association: gene-disease associations curated from genetic association studies
Measurement: genetic association by data aggregation from genome-wide association and other genetic association studies

Genes (9):
CAT, FGF7, HMGB1, IL6, SLC9A6, TLR2, TLR4, TLR5, TLR9
